InterPro Domains 2019
Organism: Caenorhabditis elegans
Source: WormEnrichr
Each entry lists genes whose proteins contain a domain or belong to a family.

eef-2, nst-1, eef-1A.2, eef-1A.1, gfm-1, cgp-1 (Transcription factor, GTP-binding domain)
eef-2, eef-1A.2, eef-1A.1, gfm-1, cgp-1 (Translation elongation factor EFTu-like, domain 2)
tba-2, tbb-2, tbb-4, mec-7, tbg-1, tba-8, mec-12 (Tubulin/FtsZ, 2-layer sandwich domain)
tba-2, tbb-2, tbb-4, mec-7, tbg-1, tba-8, mec-12 (Tubulin/FtsZ, GTPase domain)
ubxn-1, ubxn-2, ubxn-3, ubxn-4, ubxn-5, ubxn-6 (UBX domain)
ugt-50, ugt-60, ugt-48, ugt-58, ugt-46, ugt-56, ugt-55 (UDP-glycosyltransferase family, conserved site)
vit-1, vit-2, vit-3, vit-4, vit-5, vit-6 (Vitellinogen, open beta-sheet)
feh-1, hecw-1, dys-1, tag-325, yap-1 (WW domain)
lin-28, glh-3, glh-4, glh-1, glh-2 (Zinc finger, CCHC-type)
unc-10, lst-2, wdfy-2, rbf-1, mtm-3 (Zinc finger, FYVE-related)
egl-27, spr-1, elt-1, elt-2, elt-7 (Zinc finger, GATA-type)
vit-1, vit-2, vit-3, vit-4, vit-5, vit-6 (von Willebrand factor, type D domain)
